Phenotype: abnormal atrioventricular node conduction
Species: Mus musculus
Database: Mouse Genome Informatics, Mammalian Phenotype annotations of single-gene genotypes
Description: anomaly in the generation or transfer of cardiac electrical impulses from the atrioventricular node to the atrioventricular bundle
Identifier: MP:0006141
Synonyms: atrioventricular node defect
Parent terms: is a abnormal impulse conducting system conduction
Child terms with annotated genes: abnormal PR interval (64); atrioventricular block (27)

Genes whose perturbation gives this phenotype (7):
- Dmpk (dystrophia myotonica-protein kinase): Dmpk<tm1Rdd>/Dmpk<tm1Rdd> PMID:10021468
- Nkx2-5 (NK2 homeobox 5): Nkx2-5<tm1.1Hkas>/Nkx2-5<+> PMID:26226998
- Cacna1g (calcium channel, voltage-dependent, T type, alpha 1G subunit): Cacna1g<tm1Hssh>/Cacna1g<tm1Hssh> PMID:16690884
- Tbx5 (T-box 5): Tbx5<tm1.1Jse>/Tbx5<+> PMID:15289437
- Gjd3 (gap junction protein, delta 3): Gjd3<tm1.2Kwi>/Gjd3<tm1.2Kwi> PMID:16571663
- Scn5a (sodium channel, voltage-gated, type V, alpha): Scn5a<tm1Clhh>/Scn5a<+> PMID:22287583
- Asph (aspartate-beta-hydroxylase): Asph<tm1Egk>/Asph<tm1Egk> PMID:17224479

Further genes annotated to more specific terms (74):
Akap10, Bcan, Cacna1d, Cbl, Chchd10, Cldn12, Cldn19, Ctsl, Cyp4b1, Dennd5b, Des, Dnaaf1, Drc11, Egfr, Elmod1, Elovl5, Emd, Eml4, Epha3, Eral1, Erbb2, Eya3, Fnip1, Gipc3, Gja1,
Gja5, Gnl1, Gpalpp1, Gpbp1, Gpr150, Gsk3b, Gxylt1, Hadhb, Hnrnpa1, Ighmbp2, Il2ra, Kcna1, Kcnq1, Kel, Lamp2, Lemd2, Lmna, Mecp2, Mir208a, Mmp7, Mrgprd, Mto1, Myo6, Mypn, Pigq,
Rab33b, Rangrf, Rbm20, Rgs2, Rxra, Ryr2, Sdk1, Senp2, Shmt2, Slc30a5, Snca, Sorbs2, Sp4, Srsf5, Syne1, Synpo2, Tbx3, Tmco5a, Tmem256, Trdmt1, Usp53, Vegfb, Xirp2, Zdhhc5
